# GO0005216 ion channel activity

Organism: Mus musculus
Source: miEAA, miRWalk GO mature

microRNAs (26):
- mmu-miR-297a-5p
- mmu-miR-301b-3p
- mmu-miR-34b-5p
- mmu-miR-425-5p
- mmu-miR-7b-5p
- mmu-miR-136-5p
- mmu-miR-181a-5p
- mmu-miR-451a
- mmu-miR-124-3p
- mmu-miR-19b-3p
- mmu-let-7b-5p
- mmu-miR-15a-5p
- mmu-miR-223-3p
- mmu-miR-26a-5p
- mmu-miR-541-5p
- mmu-miR-30e-5p
- mmu-miR-24-3p
- mmu-miR-140-5p
- mmu-miR-9-5p
- mmu-miR-17-5p
- mmu-miR-362-5p
- mmu-miR-324-3p
- mmu-miR-340-5p
- mmu-miR-149-5p
- mmu-miR-190a-5p
- mmu-miR-758-3p
